Gene list: BMI1
Organism: Homo sapiens
Source: Harmonizome dataset ChEA Transcription Factor Targets
Set type: transcription factor
Association: target gene-transcription factor associations from low-throughput or high-throughput transcription factor functional studies
Measurement: association by data aggregation
BMI1 proto-oncogene, polycomb ring finger.  (NCBI Entrez Gene Database, 648)
Link: http://www.ncbi.nlm.nih.gov/gene/648

Genes (1549):
A2M, AATF, ABAT, ABCA5, ABCC2, ABHD3, ACAN, ACAP3, ACBD7, ACER1, ACP1, ACTR8, ACVR1C, ADAM3A, ADAMTS20, ADAMTS8, ADAP1, ADAP2, ADCY5, ADCYAP1, ADGRA1, ADRA2A, ADRA2B, AGTR1, AHNAK,
AIMP2, AK2, AKAP12, AKNA, ALCAM, ALDH1A2, ALDH1L2, ALG11, ALKAL2, ALOX12, ALOX15, ALOX15B, ALPK1, ALX1, ALX3, ALX4, AMDHD2, AMIGO1, AMMECR1L, AMPH, ANAPC7, ANGPT4, ANGPTL1, ANKRD23, ANKRD34B,
ANKRD50, ANKS3, ANO3, ANO7, ANO9, ANTXRL, ANXA8, AOAH, AP1AR, AP1S1, AP1S2, APCDD1, APEH, APOD, APOO, ARF4, ARFGEF1, ARG1, ARG2, ARHGAP20, ARHGAP21, ARHGAP27, ARHGAP29, ARID3B, ARIH2,
ARL6, ARMC8, ARPC3, ARPP21, ARRDC1, ARSG, ASAH2, ASCL4, ASPA, ASPDH, ASXL3, ATF3, ATOH1, ATOH8, ATP10D, ATP1B2, ATP2B1, ATP6V0E2, ATXN1L, ATXN7L1, ATXN7L3B, AVL9, AVPR1A, B2M, B3GNT5,
B4GALNT1, B4GALNT2, BAMBI, BARHL1, BARHL2, BARX1, BARX2, BCHE, BCL11A, BCL2, BCL6B, BDNF, BFAR, BHLHE22, BHLHE23, BHLHE41, BLK, BLZF1, BMI1, BNC1, BNC2, BNIP2, BNIP3L, BNIPL, BOLA1,
BORCS7, BPIFA1, BRSK2, BST1, BSX, BUB3, C11orf52, C11orf91, C12orf56, C14orf39, C15orf61, C1QL1, C1QTNF1, C2CD4A, C5orf46, C9orf72, CA3, CA4, CA7, CACNA1A, CACNA1D, CACNA2D1, CACNB2, CACNG3, CACNG4,
CALB1, CALCA, CALCB, CALCR, CALY, CAMK1G, CAMK2A, CAPN5, CAPNS1, CAPSL, CARD14, CARD9, CARTPT, CAST, CASZ1, CAT, CAV1, CAVIN1, CBFA2T3, CBL, CBLC, CBLN1, CBLN2, CBLN4, CBX2,
CBX8, CCDC144BP, CCDC157, CCDC177, CCDC28A, CCDC60, CCDC73, CCDC8, CCK, CCKAR, CCL1, CCL11, CCN1, CCND1, CCND2, CCNO, CCSAP, CD14, CD177, CD1D, CD300E, CD320, CD3G, CD68, CDC50B,
CDH3, CDH6, CDK2, CDK5R2, CDK6, CDKL2, CDR2, CDS1, CDX1, CDX2, CEACAM16, CEBPA, CEBPD, CELA3A, CELF4, CELF6, CELSR3, CEP126, CEP131, CFAP206, CFAP276, CFAP52, CFAP65, CFAP69, CFC1,
CGAS, CH25H, CHAC1, CHCHD7, CHD3, CHIA, CHKA, CHMP1A, CHMP2A, CHMP4C, CHN1, CHRM1, CHRNA5, CHST8, CIMAP1B, CIMAP1C, CLCN1, CLCNKA, CLDN11, CLDN12, CLDN19, CLDN23, CLDN3, CLDN7, CLDN9,
CLEC3A, CLEC3B, CLGN, CLN6, CMA1, CMKLR2, CNNM1, CNOT12, CNPY1, CNR1, CNTF, CNTN5, COA3, COCH, COG3, COL14A1, COL19A1, COL27A1, COL2A1, COL9A1, COLEC11, COLGALT2, COMMD3, COMP, COPS2,
COQ5, CORO2B, COX6A2, COX8BP, CPEB1, CPM, CPT1A, CR2, CRABP1, CRHR1, CRLF1, CRYBA2, CRYBB1, CRYBB2, CRYBG1, CSMD3, CSN1S2AP, CTDP1, CTSE, CTTN, CTXN2, CUEDC2, CUX1, CXCL14, CXCR4,
CXXC4, CYB5A, CYB5R4, CYP11B2, CYP26A1, CYP4X1, DAAM2, DAB1, DACH1, DAZL, DBX1, DCAF8, DCST1, DCXR, DDRGK1, DDT, DDX19A, DDX49, DELE1, DENND11, DENND4B, DGAT2, DHRS3, DHRS9, DHX38,
DHX9, DIPK2A, DISC1, DKK1, DKK2, DLGAP2, DLK1, DLK2, DLL4, DLX3, DLX4, DLX5, DLX6, DLX6-AS1, DMBX1, DMRT1, DMRT2, DMRT3, DMRTA1, DMRTA2, DNAAF2, DNAAF5, DNAH11, DNAH9, DNAJA3,
DNAJB5, DNAJB6, DNAJC24, DOCK8, DPEP2, DPP10, DPY19L4, DPYSL4, DQX1, DRC2, DRGX, DSP, DSTN, DUOX2, DUOXA2, DUSP15, DUSP6, DYNLT3, E2F4, E2F5, EBF1, EBF2, EBF3, EDN1, EFCC1,
EFHD1, EFL1, EFNA5, EGR2, EIF2S2, EIF3A, EIF3F, EIF4ENIF1, ELAPOR1, ELAVL2, ELAVL3, ELAVL4, ELMOD1, EMILIN3, EMP1, EMX1, EMX2OS, EN1, EN2, ENTPD2, ENTREP1, EOMES, EPHA10, EPHA3, EPHA5,
EPHA7, EPOP, EPS8L3, ERICH1, ESM1, ESRP1, ESRRB, ESRRG, ESS2, ESX1, ETF1, ETNK2, ETS1, ETV2, ETV3, EVX1, EVX2, EXOSC4, EYA1, EYA2, EYA4, F2RL1, FA2H, FABP12, FAH,
FAIM, FAM169A, FAM184B, FAM187B, FAM209B, FAM227B, FAM241A, FAM241B, FAM43B, FAM53C, FANCF, FANCL, FANCM, FARSB, FBLIM1, FBLL1, FBXL7, FBXO41, FBXO43, FBXW7, FERD3L, FERMT1, FEV, FEZF1, FEZF2,
FGD4, FGF10, FGF12, FGF13, FGF17, FGF19, FGF20, FGF22, FGF23, FGF4, FGF5, FGF6, FGF9, FGFBP3, FHIP1B, FHL2, FIBIN, FIGN, FILIP1L, FKTN, FLG2, FLI1, FLNA, FLT4, FMO1,
FOXA1, FOXA2, FOXA3, FOXB1, FOXB2, FOXC1, FOXC2, FOXD1, FOXD2, FOXD3, FOXD4, FOXE1, FOXF1, FOXF2, FOXI3, FOXL1, FOXL2, FOXN2, FOXN4, FOXP2, FOXQ1, FREM2, FRMPD1, FRZB, FST,
FZD4, GABRA2, GABRB3, GAD1, GALNT3, GALNT6, GAS2L2, GATA2, GATA3, GATA4, GATA5, GATA6, GBP2, GBX1, GBX2, GCFC2, GCGR, GCNT2, GDF10, GDF6, GDF7, GDNF, GFI1, GFOD2, GFPT1,
GHRL, GHSR, GJA1, GJA3, GJB2, GJC1, GJD2, GLMN, GLRX, GLTPD2, GLYCTK, GMFB, GNAL, GNAO1, GNAS, GNG11, GNG5, GNPDA1, GOLIM4, GPAM, GPAT3, GPC5, GPD1, GPN1, GPR12,
GPR149, GPR162, GPR18, GPR183, GPR37, GPR50, GPR6, GPR84, GPR88, GPRC5C, GPRIN1, GPX8, GRAMD2A, GRB10, GREB1L, GREM1, GRID2, GRM8, GSC, GSC2, GSTM2, GSTP1, GSX1, GTSF1, GUCY1A2,
H1-2, H2AC21, H2AC25, H2AJ, H2BC26, H2BC27P, H3C6, H4C14, HABP4, HAMP, HAND1, HAND2, HAPLN3, HAS2, HCN1, HCN4, HDGFL3, HEATR1, HEATR6, HECTD2, HECW2, HELT, HEPACAM2, HES1, HES3,
HEY2, HHEX, HIF3A, HIVEP2, HK2, HLA-A, HMGA2, HMX1, HMX2, HMX3, HNF1B, HOATZ, HOPX, HOXA1, HOXA10, HOXA11, HOXA11-AS, HOXA13, HOXA2, HOXA3, HOXA4, HOXA5, HOXA6, HOXA7, HOXA9,
HOXB13, HOXB2, HOXB3, HOXB4, HOXB5, HOXB6, HOXB7, HOXB8, HOXB9, HOXC10, HOXC11, HOXC12, HOXC13, HOXC4, HOXC5, HOXC6, HOXC8, HOXC9, HOXD1, HOXD10, HOXD11, HOXD12, HOXD13, HOXD3, HOXD4,
HOXD8, HOXD9, HPCAL4, HPD, HPGDS, HPSE2, HRK, HS3ST6, HSD17B2, HSDL1, HSPB3, HTR1A, HTR7, HUNK, IARS1, ICA1L, ID1, ID4, IER5, IFNA4, IFNA5, IFNLR1, IFT27, IGF1, IGF1R,
IGF2, IGF2-AS, IGF2BP1, IGF2BP2, IGF2BP3, IGF2R, IGFBP5, IHH, IKZF3, IL12RB2, IL13, IL20RA, IL27, IL5RA, IL7, IL9R, ING1, INO80D, INPP5B, INSM2, INSR, INSRR, INTS8, IPO13, IPO7,
IQCB1, IQCH, IRF4, IRF5, IRF8, IRS4, IRX1, IRX2, IRX3, IRX4, IRX5, IRX6, ISL1, ISL2, ISLR2, ISM1, ITGA3, ITGA5, ITGAM, IVNS1ABP, JAK3, JAKMIP1, JAKMIP3, JCHAIN, JHY,
KANK3, KAZALD1, KCNA1, KCNA3, KCNA4, KCNA7, KCNC4, KCNE3, KCNG1, KCNG3, KCNH3, KCNH7, KCNJ8, KCNK15, KCTD1, KCTD16, KHDRBS1, KIAA0753, KIRREL2, KLF14, KLF5, KLF9, KLHL12, KLHL15, KLHL21,
KLHL29, KRAS, KRT27, KRT71, KRT72, KRT75, KRT8, KRT86, LAD1, LAMB3, LAMP5, LAP3, LARGE2, LBR, LBX1, LBX2, LCP1, LEF1, LEMD1, LEMD3, LENEP, LENG9, LEPR, LFNG, LGI4,
LHX1, LHX2, LHX3, LHX4, LHX5, LHX6, LHX8, LHX9, LIMK1, LIN28A, LIN28B, LIPG, LKAAEAR1, LMO1, LMO2, LMX1A, LMX1B, LNPK, LOC100129361, LOC102723903, LOX, LOXL2, LPXN, LRATD2, LRFN5,
LRRC17, LRRC32, LRRC34, LRRC63, LRRCC1, LRRN4, LRRTM1, LRRTM3, LRRTM4, LSM14B, LSR, LTF, LTK, LY6D, MACF1, MAF, MAFA, MAFB, MAGEL2, MAL, MALT1, MAML3, MAN1A1, MAP3K5, MAP3K8,
MAP3K9, MB, MBIP, MBNL3, MCIDAS, MCM5, MECOM, MEIG1, MEIOB, MESP1, MEST, MET, METAP1, METTL14, METTL9, MEX3D, MFF, MFSD8, MGP, MICALL2, MIR196B, MKNK2, MKRN3, MKX, MLC1,
MLF1, MLLT3, MLLT6, MME, MMGT1, MMP14, MMP24, MMP25, MMP28, MNX1, MOGAT1, MORC3, MOS, MOXD2P, MPPED1, MPPED2, MPZL2, MPZL3, MRGPRE, MRPL19, MRPL37, MRPL4, MRPS15, MSLNL, MSX1,
MSX2, MTX2, MUC6, MUL1, MYB, MYC, MYCN, MYH6, MYL3, MYO1F, MYO5B, MYO5C, MYT1L, NADK, NAGA, NAP1L2, NAP1L3, NAP1L5, NARS1, NCOA5, NDN, NDNF, NDUFA10, NDUFA8, NDUFV3,
NEFL, NEFM, NEURL3, NEUROD1, NEUROD2, NEUROD6, NEUROG1, NEUROG2, NFATC1, NFE2L3, NFKBIB, NFU1, NGFR, NHLH2, NIPAL3, NKAIN2, NKAPL, NKX1-2, NKX2-1, NKX2-3, NKX2-4, NKX2-5, NKX2-6, NKX2-8, NKX3-1,
NKX3-2, NKX6-1, NLRC3, NMBR, NOG, NOLC1, NOP16, NOS3, NOTUM, NOXO1, NPAS4, NPEPPS, NPHS1, NPR3, NPTX1, NPY, NR1H5P, NR2F2, NR3C2, NR4A2, NR5A1, NRIP3, NRK, NRN1, NSG1,
NSMF, NSRP1, NSUN5, NTRK1, NTS, NUB1, NUCKS1, NXF1, NXN, NXNL1, NXPH4, NYAP2, OCLN, OLAH, OLFM3, OLIG3, OMP, ONECUT1, ONECUT2, ONECUT3, OOSP1, OPA1, OR10H3, OR10K2, OR4N5,
OR5AN1, OR5W2, OR6P1, OSGIN2, OSR1, OSR2, OSTN, OTP, OTUD1, OVOL1, OVOL2, P2RX1, P2RX7, P4HA2, PABIR1, PAGR1, PAK5, PANX2, PAPOLB, PAPOLG, PAPPA, PARD6B, PAX1, PAX2, PAX3,
PAX5, PAX9, PCDH10, PCDH12, PCDH17, PCDH18, PCDH7, PCDH8, PCDH9, PCDHAC1, PCDHAC2, PCDHGA7, PCGF1, PCGF2, PCLO, PDCD10, PDCL2, PDE11A, PDE1A, PDE4DIP, PDE6G, PDE8A, PDE9A, PDP1, PDX1,
PDZRN3, PEG10, PEG3, PENK, PERP, PFDN4, PGM2L1, PHETA1, PHF24, PHIP, PHLDA2, PHOX2B, PHPT1, PHYHD1, PHYKPL, PI15, PIGN, PIK3CG, PITX1, PITX2, PITX3, PKD1L2, PKHD1L1, PKP1, PKP3,
PLA2G4D, PLAG1, PLCG2, PLEK2, PLEKHA6, PLEKHG3, PLEKHG4, PLPPR1, PLTP, PLXNA1, PMAIP1, PMF1, PNMA2, PNPT1, POLE3, POLM, POLR3A, POM121L2, POPDC3, POT1, POU2AF1, POU3F1, POU3F2, POU4F1, POU4F2,
POU4F3, PPFIA2, PPM1N, PPP1R13B, PRAG1, PRDM1, PRDM12, PRDM13, PRDM14, PRDM16, PRDM6, PRDM8, PREB, PRKCH, PRKG1, PROK2, PROKR2, PROM2, PRRC1, PRRG4, PRRT4, PRRX1, PRSS12, PRSS16, PRSS33,
PRSS55, PRSS8, PSAP, PSRC1, PTF1A, PTGER3, PTGER4, PTH, PTH1R, PTH2R, PTHLH, PTPRN, PTPRR, PTPRT, PUM3, PURA, PVT1, PWP2, PXK, PYCARD, QPCT, QRICH2, QSER1, QTGAL, RAB17,
RAB20, RAB28, RAB30, RAB5A, RAB9B, RAD21L1, RAD51AP2, RALGPS2, RALYL, RAP1GAP, RAP1GAP2, RAPGEF2, RASGRF1, RAX, RBFA, RBM11, RBM43, RD3, RELN, REM1, RETREG1, RFWD3, RFX6, RGL3, RGS1,
RGS16, RGS2, RGS20, RGS5, RGS9BP, RHBDD1, RHOV, RHPN2, RICTOR, RILP, RIMKLB, RIPK4, RIPPLY2, RIPPLY3, RMST, RNASEH2C, RNF112, RNF220, RNF43, RNF5, RORC, RPL36, RPRM, RPRML, RPS17,
RPS20, RPS21, RPS29, RPS5, RPS7, RSPO1, RSPO2, RSPO3, RSRC1, RTN4RL2, RTP1, RTTN, RUNDC3B, RUNX1T1, RUNX2, RUSC1, RXFP3, RYR2, S1PR1, SACK1A, SACK1E, SACK1G, SALL1, SALL4, SATB1,
SATB2, SAXO2, SBF1, SBSPON, SCG3, SCG5, SCGB3A2, SCN10A, SCN3B, SCN4B, SCN9A, SCP2D1, SCUBE3, SDHAF2, SEC11A, SEC14L3, SEC22A, SEC62, SELENOW, SEMA3A, SEMA3C, SEMA3D, SEMA3G, SEPHS2, SERHL,
SERINC1, SERINC3, SERPINE2, SERTAD3, SERTAD4, SFI1, SFMBT2, SFRP2, SGCB, SGPP2, SH2D2A, SH3YL1, SHBG, SHE, SHH, SHISA3, SHOX2, SHPRH, SHTN1, SIM1, SIM2, SINHCAF, SIPA1L3, SIVA1, SIX1,
SIX2, SIX3, SIX4, SIX6, SKIDA1, SKOR1, SKOR2, SLC10A1, SLC10A6, SLC11A2, SLC13A4, SLC16A14, SLC16A6, SLC16A9, SLC17A6, SLC17A8, SLC19A2, SLC22A3, SLC22A5, SLC23A1, SLC25A12, SLC25A26, SLC25A28, SLC26A4, SLC26A7,
SLC27A2, SLC30A3, SLC30A5, SLC31A2, SLC32A1, SLC35D2, SLC35D3, SLC35F3, SLC39A11, SLC40A1, SLC45A3, SLC46A2, SLC49A3, SLC50A1, SLC6A15, SLC6A20, SLC6A4, SLC6A5, SLC7A3, SLC7A8, SLC9A2, SLFN5, SLIT2, SLITRK1, SLITRK3,
SMAGP, SMC1B, SMIM24, SMPD1, SMPD2, SMU1, SNAI2, SNCB, SNF8, SNORD35B, SNRPB2, SOCS2, SOWAHB, SOX1, SOX14, SOX17, SOX30, SOX4, SP6, SP8, SP9, SPATA18, SPATA7, SPEM1, SPHK1,
SPIRE1, SPN, SPSB1, SPSB4, SPTB, SRD5A2, SRGN, SSBP1, SSTR3, ST8SIA2, STAT2, STBD1, STEAP2, STK31, STMN2, STPG2, STRIP2, STX18, STX3, STX5, STXBP5L, SULT1A1, SV2A, SV2B, SVIP,
SYBU, SYCP1, SYCP2, SYMPK, SYNDIG1L, SYNE4, SYPL2, SYT14, SYT4, TAC1, TAFA2, TAL1, TAOK3, TAP2, TBC1D2, TBX1, TBX15, TBX18, TBX2, TBX20, TBX21, TBX4, TBXT, TC2N, TCEAL1,
TCF15, TCF21, TCHH, TCHHL1, TDRP, TEDC2, TELO2, TENT5C, TENT5D, TERC, TFAP2A, TFAP2B, TFAP2C, TFAP2E, TGFBR1, TGIF1, THRAP3, TIFA, TIMM13, TIPIN, TIPRL, TLCD4, TLE1, TLE3, TLL1,
TLR2, TLR9, TLX1, TLX2, TLX3, TM4SF1, TM6SF1, TMED1, TMED8, TMED9, TMEFF2, TMEM126B, TMEM132D, TMEM138, TMEM163, TMEM196, TMEM207, TMEM229B, TMEM239, TMEM266, TMEM42, TMEM47, TMEM50A, TMEM59L, TMEM63C,
TMEM91, TMPRSS5, TMT1A, TMTC4, TMUB1, TNFRSF8, TNFSF14, TNN, TP53INP2, TP73, TPM1, TPM4, TRAF3, TRAM1L1, TRANK1, TRIM36, TRIM71, TRIO, TRIP6, TRNP1, TRPC1, TRPC3, TSPAN33, TSPYL4, TTC27,
TTC8, TTLL6, TUBA4A, TWF1, TWIST1, TWIST2, TXNIP, UBA6, UBAC1, UBE2E3, UBE3D, UCHL1, UCN3, UCP2, UGT8, UNC80, UNCX, UPB1, UPK3B, URAD, UTP18, UTP6, VAX1, VAX2, VCAN,
VGF, VGLL2, VIP, VOPP1, VPS13C, VPS50, VSTM2A, VSX1, VSX2, VWA1, VWA2, VWA5B2, WARS2, WASL, WDR12, WDR20, WDR72, WEE2, WHR1, WIF1, WIPF1, WLS, WNK4, WNT1, WNT10A,
WNT11, WNT16, WNT3, WNT6, WNT8B, WRAP73, WT1, XCL1, XKR6, XKR7, XKR8, XPA, YBX2, ZBTB8B, ZC2HC1A, ZC3H13, ZC3HAV1L, ZDBF2, ZDHHC12, ZFHX4, ZFP36L1, ZFP91, ZFTA, ZHX1, ZIC1,
ZIC2, ZIC3, ZIC4, ZIC5, ZNF106, ZNF12, ZNF287, ZNF35, ZNF367, ZNF385B, ZNF446, ZNF503, ZNF518A, ZNF518B, ZNF536, ZNF618, ZNF672, ZNF777, ZNF804A, ZNF804B, ZP2, ZPBP2, ZSWIM1, ZUP1
